# Ca

Organism: Caenorhabditis elegans
Source: WormBase anatomy annotations

embryonic cell

Genes expressed here (15):
- hcp-3 (Histone H3-like centromeric protein hcp-3): uncertain, WBPaper00005281
- inx-3 (Innexin-3): WBPaper00005835
- mes-3 (Polycomb protein mes-3): WBPaper00005019
- mrg-1 (Mortality factor related protein 1): WBPaper00028985
- nhr-2 (Nuclear hormone receptor family member nhr-2): WBPaper00002779
- pal-1 (Homeobox protein pal-1): WBPaper00002573; WBPaper00004499 | uncertain, WBPaper00025032
- plp-1 (Transcriptional activator plp-1): WBPaper00032400
- ref-1 (Regulator of fusion ref-1): WBPaper00040986
- scc-1 (Sister chromatid cohesion protein 1): WBPaper00005937
- sdz-33 (F-box associated domain-containing protein sdz-33): WBPaper00024645
- sdz-36 (SKN-1 Dependent Zygotic transcript): WBPaper00024645
- sdz-4 (F-box domain-containing protein): WBPaper00024645
- sun-1 (Sun domain-containing protein 1): WBPaper00006526
- tbx-8 (T-box transcription factor tbx-8): WBPaper00006477
- tbx-9 (T-box transcription factor tbx-9): WBPaper00006477

Identifier: WBbt:0005980
Parent terms: is a embryonic cell
